DisGeNET Gene-Phenotype Associations
Organism: Homo sapiens
Source: Harmonizome
Gene-phenotype associations sourced from curated repositories, GWAS catalogues, animal models and the scientific literature

MTOR, TBCK (Extra-Axial Cerebrospinal Fluid Accumulation)
GNA14, HOXA11, MPL (Megakaryocytopenia; A reduced count of megakaryocytes. (Human Phenotype Ontology, HP_0005548))
CDC73, DIS3L2 (Renal Hamartoma; A disordered proliferation of mature tissues that are native to the kidneys. (Human Phenotype Ontology, HP_0008696))
TRPV4 (Dumbbell-Shaped Metaphyses)
SMAD3, TGFB2, TGFB3, TGFBR1, TGFBR2 (Eosinophilia)
LPA (Hypolipoproteinemias)
FBN1, KCNMA1, LRPAP1 (Increased Axial Length Of The Globe)
ADGRG1, CPAP, MAPK8IP3, MTOR, RALGAPB (Perisylvian Polymicrogyria)
ANXA5, VWF (Aggregated Erythrocytes)
CATSPER1, CATSPER2, DNAAF5, GAS2L2, RSPH9, STRC (Nonmotile Sperm; A lack of mobility of ejaculated sperm. (Human Phenotype Ontology, HP_0012208))
SOST (Sclerotic Scapulae; Increased density of the bony tissue of the scapula. (Human Phenotype Ontology, HP_0001474))
ELMO2 (Supraumbilical Raphe)
CHD7, SEMA3E (Choanal Atresia; OMIM mapping confirmed by DO. [SN]. (Human Disease Ontology, DOID_9574))
PAH (Phenylpyruvic Acidemia)
ADA2 (Vasculitic Rash)
GABRA1, KCND2, NELL1, NOS2 (Alcoholic Blackout)
RIN2 (Infra-Orbital Fold)
TAFAZZIN (Stinging Sensation)
ERCC6, ERCC8, MAPT, NGLY1, POGZ, SOX10 (Decreased Lacrimation; Abnormally decreased lacrimation, that is, reduced ability to produce tears. (Human Phenotype Ontology, HP_0000633))
CCBE1 (Pleural Lymphangiectasia)
GJB2, GJB6, NOG, POU3F4 (Stapes Ankylosis; Stapes ankylosis refers to congenital or acquired fixation of the stapes (the stirrup-shaped small bone or ossicle in the middle ear), which is associated with conductive hearing resulting from impairment of the sound-conduction mechanism (the external auditory canal, tympanic membrane, and/or middle-ear ossicles). (Human Phenotype Ontology, HP_0000381))
DARS2, FA2H, GALC, SOX10 (Dysmyelinating Leukodystrophy)
BRAF, POFUT1, SMO, TSC1 (Hypomelanotic Macule)
MYH7, PLEKHG5, POMT2, TRPV4 (Scapuloperoneal Amyotrophy; Muscular atrophy in the distribution of shoulder girdle and peroneal muscles. (Human Phenotype Ontology, HP_0003697))
LMX1B (Biceps Aplasia; Absence of the biceps muscle. (Human Phenotype Ontology, HP_0009783))
ITGB3 (Posttransfusion Purpura)
MAFB, MMP14, MMP2 (Carpal Osteolysis; Osteolysis affecting carpal bones. (Human Phenotype Ontology, HP_0001495))
NFKB2 (Enteroviral Encephalomyelitis)
CTSA (Galactosialidosis)
PRB3 (Prb3S(Cys))
